GO term: symbiont-mediated evasion of recognition by host pattern recognition receptor
Species: Pseudomonas aeruginosa PAO1
Database: Gene Ontology annotations
Description: A process by which a symbiont avoids recognition by host's innate immune response by altering or concealing a conserved molecule recognized by the host's cell surface and intracellular pattern recognition receptors, including Toll-like and NOD-like receptors. The host is defined as the larger of the organisms involved in a symbiotic interaction.
Identifier: GO:0141141
Synonyms: evasion of symbiont recognition by host pattern recognition receptor
Parent terms: is a symbiont-mediated evasion of host innate immune response
Aspect: biological process
Evidence codes: EXP inferred from experiment

Genes annotated directly (1):
- aprA (alkaline metalloproteinase): involved in, EXP PMID:22131330
